Organism: Macaca mulatta
Source: Gene Ontology annotations
Aspect: biological process
Evidence codes: IBA biological aspect of ancestor; IEA electronic annotation

Genes annotated directly (2):
- CUL9 (cullin 9): involved in, IEA; IBA
- CDCA2 (cell division cycle associated 2): involved in, IBA

Genes annotated directly: involved in, IBA; IEA (4):
- BORA (BORA aurora kinase A activator)
- CCDC8 (coiled-coil domain containing 8)
- CUL7 (cullin 7)
- MKI67 (marker of proliferation Ki-67)

Genes annotated directly: involved in, IEA (6):
CAV2, FBXO5, FBXW5, OBSL1, RCC1, RGS22

Further genes annotated to more specific terms (70):
NSMCE2 XRCC3 PDGFRB BTC EDN1 PLK1 BUB1 ANAPC7 PRAP1 IGF2 EGF HASPIN BUB1B EPGN INS SPDL1 CUL3 CDC20 RB1 ANAPC15 GEN1 LRP5 TEX14 CDC16 TGFA
TRIP13 NUP62 IGF1 LCMT1 KNTC1 BUB3 MAD2L1BP IK ZWILCH TOM1L2 BMP4 TPR ZNF207 NDC80 BMP7 ANAPC5 EREG TTK SKA3 CCNB1 INSR ZWINT CDC23 LAMTOR1 USP44
ANAPC11 PRP4K RAD21 Q9BDM6 PDGFB MAD2L1 CD28 IL1B IL1A TOM1L1 DYNC1LI1 A0A5F8A153 MAD1L1 A0A1D5QZV0 SKA1 ZW10 CDK5RAP2 NME6 ATM EDN3

GO term: regulation of mitotic nuclear division
Any process that modulates the frequency, rate or extent of mitosis.
Identifier: GO:0007088
Synonyms: regulation of mitosis
Parent terms: is a regulation of mitotic cell cycle; is a regulation of cell cycle process; is a regulation of nuclear division
Regulates: regulates mitotic nuclear division
Child terms with annotated genes: negative regulation of mitotic nuclear division (28); positive regulation of mitotic nuclear division (33); regulation of mitotic cell cycle spindle assembly checkpoint (18)
